chk-1
Caenorhabditis elegans, WormEnrichr library Gene Interaction Hubs BioGRID 2018

Set type: interaction partners of the named gene

Genes (11):
bar-1, clk-2, daf-2, egl-15, glp-1, let-23, let-60, let-756, sem-5, sma-6, sos-1
